Organism: Sus scrofa
Source: Gene Ontology annotations
Aspect: molecular function
Evidence codes: IBA biological aspect of ancestor; IEA electronic annotation

Genes annotated directly (2):
- EARS2 (glutamyl-tRNA synthetase 2, mitochondrial): enables, IEA; IBA
- EPRS1 (glutamyl-prolyl-tRNA synthetase 1): enables, IEA

GO term: glutamate-tRNA ligase activity
Catalysis of the reaction: ATP + L-glutamate + tRNA(Glu) = AMP + diphosphate + L-glutamyl-tRNA(Glu).
Identifier: GO:0004818
Synonyms: glutamyl-tRNA synthetase activity
Parent terms: is a aminoacyl-tRNA ligase activity
